Gene list: TG(20:3n6/22:2(13Z,16Z)/22:2(13Z,16Z))
Species: Homo sapiens
Database: Harmonizome dataset HMDB Metabolites of Enzymes
Link: http://www.hmdb.ca/metabolites/HMDB53895
Set type: metabolite
Association: protein-metabolite associations by manual literature curation
Measurement: association by literature curation

Genes (34):
APOA1, APOA4, APOA5, APOB, APOC3, APOE, CD36, CEL, CES1, CETP, CPT1A, CPT1B, CPT2, DGAT1, DGAT2, LIPA, LIPC, LIPE, LIPF, LIPG, LPL, MGLL, MOGAT1, MOGAT2, MOGAT3,
MTTP, P4HB, PLB1, PNLIP, PNLIPRP1, PNLIPRP2, PNPLA3, PNPLA4, SLC27A1
